Organism: Drosophila melanogaster
Source: Gene Ontology annotations
Aspect: biological process
Evidence codes: IBA biological aspect of ancestor

Genes annotated directly (2):
- CG32225 (uncharacterized protein): involved in, IBA
- Lamp1 (Lamp1): involved in, IBA

Further genes annotated to more specific terms (176):
7SLRNA:CR32864 7SLRNA:CR42652 alphaKap4 Apl Arts Bcs1 blp car cdm CG10286 CG10920 CG10950 CG11779 CG12379 CG12795 CG13426 CG13926 CG1409 CG14712 CG1724 CG30094 CG30412 CG3092 CG32267 CG32727
CG34200 CG3776 CG43711 CG4520 CG4942 CG5498 CG5662 CG5885 CG6878 CG7215 CG7382 CG7394 CG7639 CG8004 CG8206 CG8219 CG8531 CG8860 CG9393 CG9863 Chmp1 CHMP2B dor Fs(2)Ket g
Gp210 Hrs Hsc70-5 Impbeta11 Ipo9 Kap-alpha1 Kap-alpha3 Karybeta3 Lerp lsn lt mbo mge Mgtor Mon1 mon2 mop msk Mtch Mvb12 neur Nipped-B Ntf-2 Ntf-2r Nup107
Nup133 Nup153 Nup154 Nup160 Nup188 Nup205 Nup214 Nup35 Nup358 Nup50 Nup54 Nup62 Nup75 Nup93-1 Nup93-2 Nup98-96 OXA1L p Pen Pex1 Pex10 Pex12 Pex13 Pex14 Pex16
Pex19 Pex2 Pex3 Pex5 Pex6 Pex7 Pi3K59F Rab3-GAP Rab3GAP1 Rab6 Ran Ran-like Rcc1 Ripalpha Roe1 sau Sec13 Sec61alpha Sec61beta Sec61gamma Sec63 Sec71 Sgt shrb Sil1
Spase12 Spase22-23 Spase25 Srp14 Srp19 Srp54k Srp68 Srp72 Srp9 SrpRalpha SrpRbeta Stam Su(dx) Tim10 Tim17a1 Tim17a2 Tim17b Tim17b1 Tim17b2 Tim23 Tim9a Tnpo Tnpo-SR Tom20 Tom40
Tom7 Tom70 tomboy20 tomboy40 TRAM Trp1 TSG101 ttm2 ttm3 ttm50 Uvrag Vps13 Vps13B Vps15 Vps2 Vps20 Vps24 Vps25 Vps28 Vps36 Vps37B Vps4 Vps60 Vps8 Vsp37A
Vta1

GO term: establishment of protein localization to organelle
The directed movement of a protein to a specific location on or in an organelle. Encompasses establishment of localization in the membrane or lumen of a membrane-bounded organelle.
Identifier: GO:0072594
Synonyms: establishment of protein localisation to organelle
Parent terms: is a establishment of protein localization
Child terms with annotated genes: protein import into nucleus (47); protein transmembrane import into intracellular organelle (41); protein insertion into mitochondrial membrane (24); ubiquitin-dependent endocytosis (2); establishment of protein localization to chromosome (1); establishment of protein localization to endoplasmic reticulum (30); establishment of protein localization to peroxisome (12); establishment of protein localization to vacuole (36); protein targeting to Golgi apparatus (2)
